GO term: NLRP6 inflammasome complex assembly
Species: Homo sapiens
Database: Gene Ontology annotations
Description: The aggregation, arrangement and bonding together of a set of components to form a NLRP6 inflammasome complex.
Identifier: GO:0140739
Parent terms: is a canonical inflammasome complex assembly
Aspect: biological process
Evidence codes: IDA direct assay; IEA electronic annotation

Genes annotated directly (1):
- NLRP6 (NLR family pyrin domain containing 6): involved in, IDA PMID:30674671; IDA PMID:31932628; IDA PMID:34678144; IEA
